Organism: Homo sapiens
Source: ChEA3 tissue library, skin
Content: genes co-expressed with the factor in samples of this tissue

Co-expressed genes (300):
PCMTD1, ZFAND6, CH507-9B2.9, PREPL, RAB14, SIAH1, TRA2A, CA13, MKRN1, ZNF273, TFAP2C, ZBTB18, ZC2HC1A, SLC22A5, PPP1R2, YTHDC1, ZNF677, ANKRD46, CD1A, SRRM1, RAB6A, PANK1, GLCCI1, CD9, MAT2B,
PSMD5, TNFRSF13C, CDC37L1, CLDN8, CLCN3, RAB1A, GIPC2, FAM153B, C11orf71, PPP6C, RALA, NPY1R, MYB, EIF4E, SLC22A3, TSPAN13, FAM153A, OARD1, PEX11B, CNTNAP3B, POLR2M, CD1E, RP11-569G9.7, ETFBKMT, USP6,
MAP4K5, YTHDF2, OTUD1, SH3BP2, TRIT1, ARHGAP12, NPTN, GJA1, ZNF548, CHPT1, MEAF6, ID4, NDUFA5, RPL23, XK, MYLK4, NAP1L2, ZFP14, LSM14A, AC005251.3, LDLRAD3, SMIM14, CLPX, SRSF2, SPAG16,
LRIG2, GABARAPL2, PPP4R3A, RCOR3, AC025335.1, AC002310.17, CCL15-CCL14, BTC, PDCD4, KIF21A, ZBTB43, CCDC152, GCH1, MTHFD2L, CNTD1, IKZF5, LRRC1, GLB1L3, HIPK1, ACADL, ARHGEF35, CTD-2287O16.1, RP11-35D5.4, KMT2E, CLDND1,
CLINT1, UVSSA, ZNF772, RALYL, TMEM168, SLC19A2, RAB40B, CPEB2, SMNDC1, PPM1B, ZRANB2, RAB3D, CLEC2A, MOB1B, TTC32, FBXW7, PRRC1, SNIP1, P2RY1, STK24, PHYHIPL, COIL, SEH1L, C2orf69, YTHDF1,
RNF149, TMPRSS11GP, AXIN2, TUSC1, AADACL2, SS18L1, FAM135A, MMD, RWDD4, IQANK1, GLTP, ANKRD42, RP1-278E11.3, BCL11B, ARGLU1, NEIL2, VBP1, SRGAP2C, NAB1, RAB2B, GABPB2, H3-3B, RIOX2, GATM, ENDOU,
FAM221A, REST, CUL4A, CLIP4, MRFAP1L1, USP32P1, MTMR11, HYCC2, PPP1R14C, MTATP6P26, CTDSPL2, SLC71A3P, SLC15A1, MTND5P26, HNRNPH1, CDC42SE2, UBE4B, RABL2A, FBXO3, SMIM13, HAL, SHTN1, ZNF224, L3MBTL4, NEBL,
ALG13, FAM76B, AFTPH, CTD-2290C23.1, YTHDC2, MBTD1, KDM2B, FOXQ1, CHRFAM7A, EEF1AKMT2, H3-3A, CPEB3, FAM204A, ZNF418, GCA, RERGL, TRAPPC6B, OTUD7A, LRRC75A, MANSC1, KLRF2, UBE2E2, RP11-493E3.1, RUNDC3B, IL33,
CNOT6, CLDN16, PLEKHF2, SLC25A30, TMEM106B, KLRA1P, RAB21, HECA, RABL2B, C1orf210, ZBTB25, PLEKHA1, MAF, TAPT1, EAF1, RFFL, N4BP2L1, BRWD3, TAF1, ANKRD62P1, UBE2B, RP11-950K24.2, NPM1P41, TUFT1, PRKAA1,
PPP3CB, ZNF431, TANC1, YPEL2, RP11-504P24.3, SCD5, CARNMT1, ABO, IER3IP1, GAN, INSYN2A, PPP2R5E, BPIFC, DLG5, PCDHB4, LAPTM4A, NKAPD1, HACE1, NHLH2, P2RY14, CCL14, GAL3ST4, UBE2N, BCL11A, KRT77,
CMPK1, NACA4P, SULT1E1, SOX6, SLC49A4, LSM11, RP11-203I16.7, STXBP3, VPS26A, C10orf88, PCDHB16, MBIP, CARD8, RETREG1, CTNNBIP1, ARL4A, GRPEL2, OCLN, TIFA, MBNL2, TPRG1, ATF1, PAQR3, EGLN1, CCNT1,
TMEM45A, TFAP2A, HEY2, KHDC4, ATAD2B, ZNG1F, EXOSC6, TM2D3, GRIP1, ACBD3, VPS36, AC005351.1, CIR1P3, ANGPTL5, PCF11, PROM2, TNFRSF19, OBI1, SLC28A3, GHITM, ADTRP, RAB28, UNC5CL, NHLRC3, ZBTB6

Transcription factor: ZNF550 (zinc finger protein 550)
